DNA-dependent protein kinase-DNA ligase 4 complex
Caenorhabditis elegans, Gene Ontology annotations

A large protein complex which is involved in the repair of DNA double-strand breaks and, in mammals, V(D)J recombination events. It consists of the DNA-dependent protein kinase catalytic subunit (DNA-PKcs), the DNA end-binding heterodimer Ku, the nuclear phosphoprotein XRCC4 or a homolog thereof, and DNA ligase IV.

Identifier: GO:0005958
Parent terms: is a nonhomologous end joining complex; is a nuclear protein-containing complex
Aspect: cellular component
Evidence codes: IBA biological aspect of ancestor

Genes annotated directly (1):
- lig-4 (DNA ligase IV): part of, IBA
